Transcription factor: NR1D2 (nuclear receptor subfamily 1 group D member 2)
Species: Homo sapiens
Database: ChEA3 tissue library, pancreas
Content: genes co-expressed with the factor in samples of this tissue

Co-expressed genes (300):
RAB39B, WDR37, UBL3, TEF, TMEM167B, BAG5, FEM1B, CYLD, SERINC1, EPC2, ARPP19, CLGN, RNF6, KLF11, USP38, MOAP1, C2orf69, HLF, RP3-403A15.5, BLTP3B, FBXO33, SOWAHA, KCTD18, CRY2, LHFPL4,
MAP3K2, GPRIN1, PLEKHF2, ZNF639, PP2D1, EAF1, C9orf72, SLC25A46, BPNT2, SLC71A1, PRDM4, SARAF, TMED7, DDX24, AFTPH, SOCS5, ZRANB1, LZTFL1, RAB21, TBC1D15, TMX4, GABARAPL1, ATXN1L, KLF9, SAMD8,
NAP1L2, ZC3H12C, SUCO, GPRASP1, TADA2B, DENND6A, SRXN1, GPRASP2, KIAA0408, UBE2J1, SGMS2, ZFAND5, PDZD8, CPEB4, THUMPD3, CEBPG, ECPAS, TBK1, CAPN7, SLC23A2, PEX5, GOLGA5, FHIP2A, ARHGAP44, ARL8B,
ZNF800, SEC24D, MACO1, HNRNPH2, PPP2CB, RAPH1, PIGA, FOXJ3, CSDE1, SNRK, CDS2, MAGEE1, NAA30, NCKAP1, ZNF24, RANBP6, HIPK3, RRAGD, TMEM132D, PJA2, SEC22C, CCNY, SYT11, AP1AR, ANKRD18EP,
CAND2, TUNAR, RAB5A, MTMR3, ENPP4, CHMP1B, CSRNP1, PCDHB4, RP1-131F15.2, SH3GLB1, HSPA13, FBXL5, HAPSTR1, IFNGR1, HIPK1, ABHD13, MID2, CRY1, PCDHB7, SLC30A9, DPP8, ATMIN, UBE2FP1, TAF7, TSNAX,
SAMTOR, CIRBP, RNF19B, RRAGC, IPPK, GNPDA2, ZBTB6, RORA, CFAP97, PNPLA8, PITHD1, ZNF664, LMO2, CCDC149, RBM27, SCG5, ANXA7, ABCG1, DNAJB14, UBE2D3, DYNLT3, MEF2A, EIF4B, SNX9, UFM1,
ATF6, ARMCX5, FAM168B, USP16, NR3C1, BCL2L11, MPP2, KBTBD4, FAM199X, ABHD2, RCAN2, RNF180, FBXO21, IDS, DNAJC3, MTMR6, GOLM2, CCDC47, SYT4, RFK, IFT70A, PPP1R15B, SECISBP2L, TGFBRAP1, FUT5,
THAP5, EPM2AIP1, CIPC, NAP1L3, NR3C2, RETREG1, RYBP, COG3, MFSD6, SCARB2, RAB2A, USP2, ZNF317, KLHDC10, TBC1D9, SBDS, RORC, RAB11FIP2, GPR27, SCAMP5, CLDN12, SELENOI, PPM1A, STX12, FAM171B,
MAPKAPK2, FBXO3, GPAT4, CPE, UNC119B, ACP3, PAM, FYTTD1, STXBP5L, TMEM200A, CPLX2, RAB18, NAPB, KCNG3, MARK1, FBXW11, E2F6, WBP11, DYRK1A, RNF103, IPMK, SMARCE1, HMGCLL1, RAB22A, RHOQ,
TCAF2P1, MSANTD4, FAM135B, GPRASP3, BMI1, ENSA, FBXO25, CD93, IL13RA2, UBR3, OLFM1, EXOC8, IFT57, RP11-545A16.3, HNRNPDL, RAB3GAP1, DYNLL2, FRS2, ZFP28, LINGO4, CHMP2B, TSHZ1, ARFGAP3, PPP1R2, GDAP1,
WASL, ATP6V1B2, XKR7, TAPT1, AMIGO1, ZIK1, FMN2, UFL1, USP30, SGPP1, RCAN3, PTBP2, TNKS2, CRMP1, ARCN1, MEI4, ZNF697, UBQLN1, SCAF8, GNA13, GAB2, ANKRD13C, OTUD1, ZNF658B, MAPK6,
ZNF853, ZHX1, NECAP1, RNF13, ZFP91, PNMA2, RNF139, TMEM170B, PPM1B, IL6ST, TYW2, ZNF263, RCBTB1, ZYG11B, FOXO1, ATAD1, PPM1L, PPP1CB, BBS12, ZMYND11, SLC6A6, CNOT7, JAK1, SMAD4, PHC2
